Organism: Mus musculus
Source: PathWhiz, Enrichment Map gene sets
Note: members projected from human orthologs

Genes (13):
Slc25a15, Gls2, Gpt, Glud1, Arg1, Got2, Slc25a12, Slc1a4, Asl, Slc1a5, Otc, Ass1, Cps1

Pathway: Citrullinemia Type I
Identifier: PW000185
